FBXO31
Homo sapiens, miEAA, NPInter mature

microRNAs (14):
hsa-miR-106a-3p, hsa-miR-106b-3p, hsa-miR-17-3p, hsa-miR-20a-3p, hsa-miR-20b-3p, hsa-miR-3131, hsa-miR-513a-3p, hsa-miR-519a-3p, hsa-miR-519b-3p, hsa-miR-519c-3p, hsa-miR-519d-3p, hsa-miR-526b-3p, hsa-miR-611, hsa-miR-93-3p
